MFSD14B (Homo sapiens): relations recorded in curated interaction databases

MFSD14B interacts with ADIPOQ (IntAct/BioGRID) [PMID 32296183]; AGPAT3 (IntAct/BioGRID) [PMID 32296183]; AGPAT4 (IntAct/BioGRID) [PMID 32296183]; ARL6IP1 (IntAct/BioGRID) [PMID 32296183]; ATP13A1 (IntAct/BioGRID) [PMID 32296183]; BNIP3 (IntAct/BioGRID) [PMID 32296183]; C14orf180 (IntAct/BioGRID) [PMID 32296183]; C4orf3 (IntAct/BioGRID) [PMID 32296183]; CCL4L1 (IntAct/BioGRID) [PMID 32296183]; CCL4L2 (IntAct/BioGRID) [PMID 32296183]; CFHR5 (IntAct/BioGRID) [PMID 32296183]; CLDN4 (IntAct/BioGRID) [PMID 32296183]; CMTM3 (IntAct/BioGRID) [PMID 32296183]; COMT (IntAct/BioGRID) [PMID 32296183]; CSGALNACT2 (IntAct/BioGRID) [PMID 32296183]; CTSA (BioGRID) [PMID 32296183]; CYB5B (IntAct/BioGRID) [PMID 32296183]; CYBC1 (IntAct/BioGRID) [PMID 32296183]; DEFB127 (IntAct/BioGRID) [PMID 32296183]; DNAJC30 (IntAct/BioGRID) [PMID 32296183]; ELAVL1 (BioGRID) [PMID 19322201]; EMC6 (IntAct/BioGRID) [PMID 32296183]; ERG28 (IntAct/BioGRID) [PMID 32296183]; EXOSC10 (BIND/IntAct) [PMID 15231747]; FKBP8 (IntAct/BioGRID) [PMID 32296183].
MFSD14B interacts with FMO1 (IntAct/BioGRID) [PMID 32296183]; FUNDC2 (IntAct/BioGRID) [PMID 32296183]; GIMAP1 (IntAct/BioGRID) [PMID 32296183]; GOSR2 (IntAct/BioGRID) [PMID 32296183]; GRM2 (IntAct/BioGRID) [PMID 32296183]; KTN1 (IntAct/BioGRID) [PMID 32296183]; LAT (IntAct/BioGRID) [PMID 32296183]; LEPROTL1 (IntAct/BioGRID) [PMID 32296183]; LPCAT2 (IntAct/BioGRID) [PMID 32296183]; LRP10 (IntAct/BioGRID) [PMID 32296183]; MGLL (IntAct/BioGRID) [PMID 32296183]; MS4A1 (IntAct/BioGRID) [PMID 32296183]; NAT8 (IntAct/BioGRID) [PMID 32296183]; ORMDL1 (IntAct/BioGRID) [PMID 32296183]; PEX16 (IntAct/BioGRID) [PMID 32296183]; PKMYT1 (IntAct/BioGRID) [PMID 32296183]; PRRT2 (IntAct/BioGRID) [PMID 32296183]; RNF24 (IntAct/BioGRID) [PMID 32296183]; SACM1L (IntAct/BioGRID) [PMID 32296183]; SCD (IntAct/BioGRID) [PMID 32296183]; SERP1 (IntAct/BioGRID) [PMID 32296183]; SERP2 (IntAct/BioGRID) [PMID 32296183]; SLC25A46 (IntAct/BioGRID) [PMID 32296183]; SLC39A9 (IntAct/BioGRID) [PMID 32296183]; SLC66A2 (IntAct/BioGRID) [PMID 32296183].
MFSD14B interacts with SMAGP (IntAct/BioGRID) [PMID 32296183]; STX3 (IntAct/BioGRID) [PMID 32296183]; TECR (IntAct/BioGRID) [PMID 32296183]; THSD7B (IntAct/BioGRID) [PMID 32296183]; TIMMDC1 (IntAct/BioGRID) [PMID 32296183]; TMBIM6 (IntAct/BioGRID) [PMID 32296183]; TMEM119 (BioGRID) [PMID 32296183]; TMEM167B (IntAct/BioGRID) [PMID 32296183]; TMEM176A (IntAct/BioGRID) [PMID 32296183]; TMEM19 (IntAct/BioGRID) [PMID 32296183]; TMEM208 (IntAct/BioGRID) [PMID 32296183]; TMEM229B (IntAct/BioGRID) [PMID 32296183]; TMEM239 (IntAct/BioGRID) [PMID 32296183]; TMEM31 (BioGRID) [PMID 32296183]; TMX2 (IntAct/BioGRID) [PMID 32296183]; TPRG1 (IntAct/BioGRID) [PMID 32296183]; TRARG1 (BioGRID) [PMID 32296183]; TREX1 (IntAct/BioGRID) [PMID 32296183]; TRIM25 (BioGRID) [PMID 29117863]; TSNARE1 (IntAct/BioGRID) [PMID 32296183]; UBE2J1 (IntAct/BioGRID) [PMID 32296183]; UNC50 (IntAct/BioGRID) [PMID 32296183]; UNK (BioGRID) [PMID 25737280]; USE1 (IntAct/BioGRID) [PMID 32296183]; YIPF1 (IntAct/BioGRID) [PMID 32296183].
MFSD14B interacts with YIPF2 (IntAct/BioGRID) [PMID 32296183]; YIPF4 (IntAct/BioGRID) [PMID 32296183]; YIPF6 (IntAct/BioGRID) [PMID 32296183]; ZDHHC24 (IntAct/BioGRID) [PMID 32296183]; ZFPL1 (IntAct/BioGRID) [PMID 32296183].